Set: maturation of SSU-rRNA (GO:0030490)
Species: Saccharomyces cerevisiae
Database: YeastEnrichr library GO Biological Process 2018
Set type: genes annotated to a Gene Ontology biological process

Genes (66):
- BFR2 (rRNA-processing protein BFR2)
- BUD21 (Bud21p)
- BUD22 (Bud22p)
- CDC4 (SCF ubiquitin ligase complex subunit CDC4)
- DIM1 (putative dimethyladenosine transferase)
- ECM16 (ATP-dependent RNA helicase ECM16)
- ENP2 (ribosome biosynthesis protein ENP2)
- FAL1 (ATP-dependent RNA helicase FAL1)
- FAP7 (nucleoside-triphosphatase)
- FUN12 (translation initiation factor eIF5B)
- GEP3 (Gep3p)
- HAS1 (ATP-dependent RNA helicase HAS1)
- HCR1 (translation initiation factor eIF3 core subunit j)
- LCP5 (small subunit rRNA maturation protein LCP5)
- LSM6 (U4/U6-U5 snRNP complex subunit LSM6)
- LSM7 (Sm-like protein LSM7)
- MRPS18 (mitochondrial 37S ribosomal protein uS11m MRPS18)
- MRPS9 (mitochondrial 37S ribosomal protein uS9m MRPS9)
- NAN1 (Nan1p)
- NOP14 (snoRNA-binding rRNA-processing protein NOP14)
- NOP19 (Nop19p)
- NOP7 (mRNA-binding ribosome synthesis protein NOP7)
- PRP43 (DEAH-box ATP-dependent RNA helicase PRP43)
- ROK1 (RNA-dependent ATPase ROK1)
- RPS11A (40S ribosomal protein uS17 RPS11A)
- RPS11B (40S ribosomal protein uS17 RPS11B)
- RPS14A (40S ribosomal protein uS11 RPS14A)
- RPS14B (40S ribosomal protein uS11 RPS14B)
- RPS16A (40S ribosomal protein uS9 RPS16A)
- RPS16B (40S ribosomal protein uS9 RPS16B)
- RPS1A (40S ribosomal protein eS1 RPS1A)
- RPS1B (40S ribosomal protein eS1 RPS1B)
- RPS20 (40S ribosomal protein uS10 RPS20)
- RPS23A (40S ribosomal protein uS12 RPS23A)
- RPS23B (40S ribosomal protein uS12 RPS23B)
- RPS24A (40S ribosomal protein eS24 RPS24A)
- RPS24B (40S ribosomal protein eS24 RPS24B)
- RPS27A (40S ribosomal protein eS27 RPS27A)
- RPS27B (40S ribosomal protein eS27 RPS27B)
- RPS28A (40S ribosomal protein eS28 RPS28A)
- RPS28B (40S ribosomal protein eS28 RPS28B)
- RPS31 (ubiquitin-40S ribosomal protein eS31 RPS31 fusion protein)
- RPS6A (40S ribosomal protein eS6 RPS6A)
- RPS6B (40S ribosomal protein eS6 RPS6B)
- RPS8A (40S ribosomal protein eS8 RPS8A)
- RPS8B (40S ribosomal protein eS8 RPS8B)
- RRP36 (rRNA-processing protein RRP36)
- SLX9 (Slx9p)
- SNU13 (RNA binding protein SNU13)
- SOF1 (rRNA-processing protein SOF1)
- SQS1 (Sqs1p)
- TRM112 (RNA methylation protein TRM112)
- TSR1 (small subunit rRNA maturation protein TSR1)
- TSR2 (Tsr2p)
- TSR3 (ribosome biogenesis protein TSR3)
- TSR4 (small subunit rRNA maturation protein TSR4)
- UTP10 (snoRNA-binding rRNA-processing protein UTP10)
- UTP13 (U3 snoRNA-associated protein UTP13)
- UTP15 (snoRNA-binding rRNA-processing protein UTP15)
- UTP30 (Utp30p)
- UTP4 (small subunit rRNA maturation protein UTP4)
- UTP5 (Utp5p)
- UTP6 (snoRNA-binding rRNA-processing protein UTP6)
- UTP7 (Utp7p)
- UTP8 (Utp8p)
- UTP9 (Utp9p)
